Regulation of Homotypic Cell-Cell Adhesion
Rattus norvegicus, Reactome, Enrichment Map gene sets

Identifier: 10187125
Note: members projected from human orthologs

Genes (120):
- Adam19 (ADAM metallopeptidase domain 19)
- Adam33 (ADAM metallopeptidase domain 33)
- Adrm1 (ADRM1 26S proteasome ubiquitin receptor)
- Amot (angiomotin)
- Angptl4 (angiopoietin-like 4)
- Arhgap32 (Rho GTPase activating protein 32)
- Banp (Btg3 associated nuclear protein)
- Canx (calnexin)
- Cbll1 (Cbl proto-oncogene like 1)
- Cdh1 (cadherin 1)
- Cdh11 (cadherin 11)
- Csnk2a1 (casein kinase 2 alpha 1)
- Csnk2a2 (casein kinase 2 alpha 2)
- Csnk2b (casein kinase 2 beta)
- Ctbp1 (C-terminal binding protein 1)
- Ctbp2 (C-terminal binding protein 2)
- Ctnnb1 (catenin beta 1)
- Ctnnd1 (catenin delta 1)
- Cts7l2 (cathepsin 7 like 2)
- Ctsb (cathepsin B)
- Ctss (cathepsin S)
- Dad1 (defender against cell death 1)
- Ddost (dolichyl-diphosphooligosaccharide--protein glycosyltransferase non-catalytic subunit)
- Dnm2 (dynamin 2)
- Dnttip1 (deoxynucleotidyltransferase, terminal, interacting protein 1)
- Eed (embryonic ectoderm development)
- ENSRNOG00000062927
- ENSRNOG00000066901
- Eps15 (epidermal growth factor receptor pathway substrate 15)
- Ezh2 (enhancer of zeste 2 polycomb repressive complex 2 subunit)
- Furin (furin (paired basic amino acid cleaving enzyme))
- Ganab (glucosidase II alpha subunit)
- H2ab2 (H2A.B variant histone 2)
- H2ac10 (H2A clustered histone 10)
- H2ac18 (H2A clustered histone 18)
- H2ac4 (H2A clustered histone 4)
- H2aj (H2A.J histone)
- H2ax (H2A.X variant histone)
- H2az2 (H2A.Z variant histone 2)
- H2bc1 (H2B clustered histone 1)
- H2bc12 (H2B clustered histone 12)
- H2bc27 (H2B clustered histone 27)
- H3c15 (H3 clustered histone 15)
- H3f3b (H3.3 histone B)
- H4c1 (H4 clustered histone 1)
- Hdac1 (histone deacetylase 1)
- Hdac2 (histone deacetylase 2)
- Hist1h2bc
- Hist1h2bo (histone cluster 1 H2B family member O)
- Hist1h2bq (histone cluster 1 H2B family member Q)
- Jup (junction plakoglobin)
- Kdm1a (lysine demethylase 1A)
- Kmt5a (lysine methyltransferase 5A)
- Mdm2 (MDM2 proto-oncogene)
- Mogs (mannosyl-oligosaccharide glucosidase)
- Mphosph8 (M-phase phosphoprotein 8)
- Mtbp (MDM2 binding protein)
- Ost4 (oligosaccharyltransferase complex subunit 4, non-catalytic)
- Ostc (oligosaccharyltransferase complex non-catalytic subunit)
- Pcsk6 (proprotein convertase subtilisin/kexin type 6)
- Pcsk7 (proprotein convertase subtilisin/kexin type 7)
- Pip5k1c (phosphatidylinositol-4-phosphate 5-kinase type 1 gamma)
- Pomt1 (protein-O-mannosyltransferase 1)
- Pomt2 (protein-O-mannosyltransferase 2)
- Prkcsh (PRKCSH beta subunit of glucosidase II)
- Psma1 (proteasome 20S subunit alpha 1)
- Psma2 (proteasome 20S subunit alpha 2)
- Psma3 (proteasome 20S subunit alpha 3)
- Psma4 (proteasome 20S subunit alpha 4)
- Psma5 (proteasome 20S subunit alpha 5)
- Psma6 (proteasome 20S subunit alpha 6)
- Psma7 (proteasome 20S subunit alpha 7)
- Psmb1 (proteasome 20S subunit beta 1)
- Psmb2 (proteasome 20S subunit beta 2)
- Psmb3 (proteasome 20S subunit beta 3)
- Psmb4 (proteasome 20S subunit beta 4)
- Psmb5 (proteasome 20S subunit beta 5)
- Psmb6 (proteasome 20S subunit beta 6)
- Psmb6l1 (proteasome 20S subunit beta 6 like 1)
- Psmb7 (proteasome 20S subunit beta 7)
- Psmc1 (proteasome 26S subunit, ATPase 1)
- Psmc2 (proteasome 26S subunit, ATPase 2)
- Psmc3 (proteasome 26S subunit, ATPase 3)
- Psmc4 (proteasome 26S subunit, ATPase 4)
- Psmc5 (proteasome 26S subunit, ATPase 5)
- Psmc6 (proteasome 26S subunit, ATPase 6)
- Psmd1 (proteasome 26S subunit, non-ATPase 1)
- Psmd11 (proteasome 26S subunit, non-ATPase 11)
- Psmd12 (proteasome 26S subunit, non-ATPase 12)
- Psmd13 (proteasome 26S subunit, non-ATPase 13)
- Psmd14 (proteasome 26S subunit, non-ATPase 14)
- Psmd2 (proteasome 26S subunit ubiquitin receptor, non-ATPase 2)
- Psmd3 (proteasome 26S subunit, non-ATPase 3)
- Psmd6 (proteasome 26S subunit, non-ATPase 6)
- Psmd7 (proteasome 26S subunit, non-ATPase 7)
- Psmd8 (proteasome 26S subunit, non-ATPase 8)
- Rbbp7 (RB binding protein 7, chromatin remodeling factor)
- Rpn1 (ribophorin I)
- Rpn2 (ribophorin II)
- Rps27a (ribosomal protein S27a)
- Sec11a (SEC11 homolog A, signal peptidase complex subunit)
- Sec11c (SEC11 homolog C, signal peptidase complex subunit)
- Sirt1 (sirtuin 1)
- Smarca4 (SWI/SNF related BAF chromatin remodeling complex subunit ATPase 4)
- Sp1 (Sp1 transcription factor)
- Spcs1 (signal peptidase complex subunit 1)
- Spcs2 (signal peptidase complex subunit 2)
- Spcs3 (signal peptidase complex subunit 3)
- Stt3a (STT3 oligosaccharyltransferase complex catalytic subunit A)
- Suz12 (SUZ12 polycomb repressive complex 2 subunit)
- Tle1 (TLE family member 1, transcriptional corepressor)
- Tmem258b (transmembrane protein 258 B)
- Twist1 (twist family bHLH transcription factor 1)
- Ubb (ubiquitin B)
- Ubbl1 (ubiquitin B like 1)
- Ubc (ubiquitin C)
- Vcl (vinculin)
- Zeb1 (zinc finger E-box binding homeobox 1)
- Zeb2 (zinc finger E-box binding homeobox 2)
- Zmym2 (zinc finger MYM-type containing 2)
